GO term: fatty-acyl-CoA binding
Species: Pseudomonas aeruginosa PAO1
Database: Gene Ontology annotations
Description: Binding to a fatty-acyl-CoA, any derivative of coenzyme A in which the sulfhydryl group is in thiolester linkage with a fatty acyl group.
Identifier: GO:0000062
Synonyms: fatty-acyl-coenzyme A binding
Parent terms: is a acyl-CoA binding; is a fatty acid derivative binding
Aspect: molecular function
Evidence codes: IBA biological aspect of ancestor

Genes annotated directly (1):
- gcdH (glutaryl-CoA dehydrogenase): enables, IBA
